Organism: Homo sapiens
Source: ChEA3 tissue library, upper GI
Content: genes co-expressed with the factor in samples of this tissue

Co-expressed genes (300):
GRPR, TPTE2P5, RP11-553K23.2, AP000304.12, DNM1P51, TAOK1, PARGP1, CSPG4P11, SPDYE15, RP11-295P9.13, YTHDF3, TTN, RSU1P3, MYH7, PPP1R2, RPL23AP34, RP11-123K3.4, MYBPC1, RNY4P13, HAPSTR1, C3orf85, ACSM5, BMS1P21, UBE2L2, ZNF518A,
ANTXRLP1, UPK1A, FGL1, AP005242.1, ORM1, DEFB109B, AC004381.8, RP11-157L3.6, CH17-478G19.2, CACNA1S, TMSB4XP6, MYOT, ALX3, OOSP1, PGBD4P3, RP11-84A14.6, CTD-2285G11.1, RP11-1036E20.7, GS1-259H13.13, MT1DP, CYP4A26P, NUS1P2, RBMY2BP, PPP1R2P1, DPPA2P4,
RP11-403I13.9, RP11-369J21.13, AC007272.3, AQP2, HHATL, OR5BK1P, GPR79P, ACOT6, ZBTB45P1, RP11-23J9.6, PDZK1P1, OR6F1, RBMY2CP, RBMY2DP, TRGV1, RP11-1221G12.2, AC114737.3, WHR1B, RP11-141C7.5, RP11-69H7.2, PRSS51, RP11-402G3.3, RP3-511B24.5, AC003958.1, KRT41P,
TRBV27, SIGLEC22P, RP11-885B4.2, OR7E28P, NBPF5P, RP11-193F5.4, FAM238A, RP11-15B24.3, RP11-23J9.7, RP11-303G3.6, RP11-96A1.4, RP11-132M7.2, CLDN34, RP11-58C22.1, KRTAP5-2, TRGV2, C5orf67, ANKRD20A17P, CRP, ANTXRL, SFTA3, RP11-231I13.2, SAA4, AC131097.4, BP-2171C21.2,
BMS1P7, TRGV3, AC010642.2, AC096579.13, RP11-100G15.12, RP11-645C24.4, OR52V1P, IGHGP, OR5BT1P, SEC22B, LDC1P, RP5-1173I20.1, RP11-343C2.7, FRG2KP, PARP4P3, ADAM21, PKD1L3, UMOD, REG3G, MRPS6P2, CTD-2547E10.6, AC007389.1, IGKJ2, AL450992.6, OR6E1P,
GRIFIN, ENPP7P4, TUBA3E, SASH3, RP11-702H23.2, DDIT4L, IGKJ1, IMPA1P1, IFITM4P, XXBAC-BPG32J3.20, SERTM2, RP11-403P17.5, CEACAM20, PCBP2P1, RP11-392E22.5, RP11-274B21.13, AGAP13P, CYP4F25P, CYP2G1P, PFN1P10, RP11-848G14.2, ANKRD18CP, RP11-690I21.3, SAA2-SAA4, MED28P7,
RP11-236F9.2, RP1-172N19.1, AF001550.9, AC018804.6, DRC11L, RP11-184J23.2, BLID, RNASE2, SNX18P26, TSSK1B, KRT18P60, RP11-119F19.4, OR1H1P, RP11-605P22.1, OR8T1P, HPD, AKR1C8, FAM90A12, AC144568.4, MT1CP, NUP210P3, UBE2L4, TRGV4, RP11-403F21.4, RP11-454P7.3,
CCDC179, RBMY2AP, TSSK2, AP002884.2, TPBGL, RP11-404P21.9, RP11-402G3.5, HCG22, RP11-119D9.4, MAGEB17, RP11-495P10.10, CTD-2313N18.7, RPSAP65, PRAC2, UBE2Q2P11, RP13-210D15.4, RP11-65N13.6, ADH1A, RP11-12A20.11, AC055876.1, AC073464.7, IGKJ4, RP3-465N24.5, AC027682.1, FTCDNL1,
RAB40AL, GCSHP3, RP13-210D15.9, IGKV1D-33, HSFY2, RP13-228J13.10, RP11-613H2.1, RP11-403I13.4, OR52H2P, ENPP7P3, HSD3BP5, RP11-119J18.1, XX-FW81066F1.2, RP11-506K19.1, KRT37, RPL23AP1, CSPG4P13, SPDYE18, RP11-474N8.9, XXBAC-BPG181B23.6, ST3GAL1P1, RP11-192N10.2, DPYS, RP11-262H14.11, RPL29P23,
RP11-55J15.2, OR5BA1P, CPO, RP11-73B2.6, RP11-81A22.5, CATSPERZ, AC092835.2, OR10AB1P, C8B, AC023908.1, ZP3RP, FAM25BP, CSPG4P5, NBPF7P, BPIFB9P, FAM187B2P, HMGN2P35, UOX, AL365273.1, KCNK4, RP11-508N22.9, SLC25A24P1, BMS1P3, RP11-440I14.4, TRIM17,
AC010547.9, RPL23AP51, SYT14P1, HMGN2P27, C1QTNF3-AMACR, SLC6A21P, SIGLEC6, TRGV5, RBBP4P2, RP11-343C2.9, KRT8P47, SPATA20P1, PPP1R2P2, SPTLC1P1, SCAMP1, RNF2P1, ZNF705EP, VPS11, GKN3P, RP1-172H20.4, NRN1L, CTC-250P20.2, VWFP1, PSPC1P1, OR2C3,
RP11-433C9.3, LILRA3, PTCHD3P1, UGT2B27P, RP5-1065J22.4, NIPA2P1, TRPV5, ULK4P2, LMOD1, IGKV3OR2-268, CDRT15, RNF126P1, CAPN3, RP11-50E11.2, PRR13P1, ZNF512, CTD-2007N20.1, AC012501.3, CALML3, RP6-24A23.6, CTD-2575K13.6, TUBA3D, PRSS44P, YWHAEP3, IGKJ3

Transcription factor: ZNF154 (zinc finger protein 154)
